Organism: Caenorhabditis elegans
Source: WormEnrichr library GO Biological Process GeneRIF Predicted zscore
Set type: genes predicted for the term from their co-expression with genes already linked to it

Genes (200):
acly-2, acs-13, bath-40, C01F1.6, C06A1.4, C10G11.6, C14B1.7, C27D9.1, cbd-1, cdc-48.1, ced-3, cept-2, cey-2, cey-3, cgh-1, chc-1, chs-1, clh-5, clk-2, cnk-1, cpar-1, cpb-3, cpg-1, cpg-2, csr-1,
cul-3, cye-1, cyld-1, cyp-31A2, D1044.6, dab-1, dagl-2, deps-1, dgtr-1, dna-2, dock-11, duo-1, efa-6, egg-1, egg-2, egg-3, egg-6, elli-1, erfa-3, F19B10.5, F31F6.1, F31F6.2, F31F6.3, F41H10.3, F44E7.4,
F45F2.10, F54E12.2, F56C9.10, F56C9.6, gfat-1, gfat-2, gla-3, gld-1, gld-3, gld-4, gldi-2, gln-5, glp-1, gls-1, gsox-1, gtbp-1, gyg-2, H05L14.2, hcp-1, hmg-12, hpo-40, hrde-1, hrpk-1, hxk-1, ife-3,
ima-2, inpp-4B, K09D9.12, K11H3.4, K11H3.8, K12D12.5, kca-1, klp-15, klp-18, lat-1, let-711, let-99, lin-36, lin-41, lotr-1, M01B12.4, M04F3.5, M106.2, maco-1, maph-1.2, maph-1.3, marc-3, mask-1, memi-1, memi-2,
memi-3, mex-1, mip-1, mip-2, mrp-4, mrp-7, msh-6, nefr-1, nemp-1, nhl-2, nos-1, nos-3, npp-12, npp-14, npp-7, npp-9, ntl-2.2, oma-2, oops-1, par-3, par-4, parp-1, perm-1, pgap-1, pid-5,
pipp-4P, plk-3, pod-1, pqn-20, prg-1, psme-4, ptc-1, ptr-2, puf-10, puf-11, puf-3, puf-5, puf-8, pup-2, pygl-1, R04D3.3, R10H10.7, R119.1, rad-54.L, rbm-26, rev-3, rga-3, rme-2, rmh-1, rml-1,
rnp-8, rpn-1, rpn-2, rskn-1, sel-5, sep-1, slmp-1, snf-6, sqv-5, T05H10.1, T11G6.5, T19B4.5, T21B10.3, T23H2.3, T24D1.3, taf-6.2, tbcd-1, tcc-1, tdc-1, tric-1B.2, uba-1, uba-2, ubxn-3, ufd-3, usp-4,
vacl-14, vbh-1, vha-7, vps-35, W06B4.1, wago-1, wago-4, wdr-5.3, wee-1.3, xnd-1, Y41D4B.4, Y48G1BL.5, Y53C12A.11, Y53F4B.9, Y54G11A.1, Y56A3A.16, Y57A10A.31, Y59A8B.21, Y65A5A.2, zif-1, ZK688.5, ztf-20, zwl-1, zyg-11, zyg-9

Gene list: regulation of protein dephosphorylation (GO:0035304)
